# positive regulation of immunoglobulin mediated immune response

Organism: Mus musculus
Source: Gene Ontology annotations
Aspect: biological process
Evidence codes: IBA biological aspect of ancestor; IEA electronic annotation; IMP mutant phenotype; ISO sequence orthology

Any process that activates or increases the frequency, rate, or extent of an immunoglobulin mediated immune response.

Genes annotated directly (3):
- Cd226 (CD226 antigen): involved in, IBA; IEA; ISO
- Nectin2 (nectin cell adhesion molecule 2): involved in, IBA; IEA; ISO
- Tnfsf4 (tumor necrosis factor (ligand) superfamily, member 4): involved in, IMP PMID:12496423

Further genes annotated to more specific terms (53):
6030468B19Rik Atad5 Btk C3 Cd28 Cd40 Clcf1 Exosc3 Exosc6 Fcer1a Fcer1g Fcer2a Fcgr1 Fcgr3 Gimap3 Gimap5 Hmces Hpx Ifng Ighe Ighg Ighg1 Ighg2a Ighg2b Ighg2c
Ighg3 Il2 Il4 Kmt5b Kmt5c Lta Mad2l2 Mlh1 Msh2 Nod2 Nsd2 Pagr1a Paxip1 Pms2 Ptprc Rif1 Shld1 Shld2 Shld3 Stat6 Tbx21 Tfrc Tgfb1 Tnf Tnfsf13
Trem2 Trp53bp1 Xcl1

Identifier: GO:0002891
Synonyms: up regulation of immunoglobulin mediated immune response; up-regulation of immunoglobulin mediated immune response; upregulation of immunoglobulin mediated immune response
Parent terms: is a positive regulation of B cell mediated immunity; is a regulation of immunoglobulin mediated immune response
Regulates: positively regulates immunoglobulin mediated immune response
Child terms with annotated genes: positive regulation of type III hypersensitivity (4); positive regulation of type I hypersensitivity (10); positive regulation of type II hypersensitivity (10); positive regulation of humoral immune response mediated by circulating immunoglobulin (9); positive regulation of isotype switching (31); positive regulation of immunoglobulin production in mucosal tissue (2)
